abolished actomyosin contractile ring contraction
Schizosaccharomyces pombe, PomBase single-locus phenotype annotations

A cellular process phenotype observed in the vegetative growth phase of the life cycle in which actomyosin contractile ring contraction does not occur. Contractile ring contraction is the part of cytokinesis in which the actomyosin contractile ring constricts.

Identifier: FYPO:0003838
Synonyms: abolished actomyosin contractile ring constriction; abolished actomyosin contractile ring contraction during vegetative growth; abolished cytokinetic contractile ring contraction; abolished mitotic actomyosin contractile ring contraction; abolished mitotic contractile ring contraction; actomyosin contractile ring contraction abolished
Parent terms: is a abnormal actomyosin contractile ring contraction

Genes whose perturbation gives this phenotype (6):
- cdc7 (serine/threonine protein kinase SIN pathway Cdc7): cdc7-24 (unknown, Not assayed or wild type, microscopy) PMID:14602073
- adf1 (cofilin): adf1-M3 (amino_acid_mutation, Not assayed or wild type, microscopy) PMID:34613787
- clp1 (Cdc14 family protein phosphatase Clp1): clp1delta (deletion, microscopy) PMID:15265986
- cdc15 (F-BAR domain protein Cdc15): cdc15-140 (unknown, Not assayed or wild type, microscopy) PMID:15933715
- myp2 (Myo3-like myosin II heavy chain myp2): myp2delta (deletion, microscopy) PMID:11069761
- bgs1 (primary septum and spore wall linear 1,3-beta-glucan synthase catalytic subunit Bgs1): cps1-440 (unknown, Not assayed or wild type, microscopy) PMID:15507118; cps1-191 (unknown, Not assayed or wild type, microscopy) PMID:26132084; cps1-191 (unknown, Not assayed or wild type, microscopy) PMID:12791993; 2 more
